Set: PMC9842507-41417 2022 522 MOESM15 ESM.xlsx-Up Gene Meta-Unnamed 1
Species: Homo sapiens
Database: Enrichr library Rummagene signatures
Study: PMC9842507
Set type: gene sets mined from supplementary tables of open-access papers
Resource: https://rummagene.com/

Labelled up (177):
SPIN4 TMPRSS4 PRKACA APOL1 HMBS C4B_2 HSH2D DYSF ALAS2 SLC6A9 ALDH3B1 TMEM14B TMEM14C TMPRSS15 SACK1A TPSAB1 GALNT5 AHSP CFAP43 CA1 TUBB1 PTH2R ABCA8 GDF15 TUBAL3
ZFP36L2 H2AC8 IRF5 SLC6A19 EIF5AL1 SOX21 AKR1C4 HBD SLC6A8 NPTX1 SEC14L2 TPSG1 ITGB4 TM4SF19 RBM47 COX6B2 RGL3 KLF15 IRAK2 ST6GALNAC2 KIF21A TMEM14EP H3C15 MRC2 IGFBP7
NOTUM GULP1 AKR1C2 C4A PIWIL2 C5AR2 HBE1 DMTN PRSS8 MS4A2 NFIA ACSBG1 TRIM29 NMNAT3 STXBP6 DDHD1 CLCA1 CD36 C4B SQOR HBG1 TACC2 THPO AKR1C1 ADD2
ENTHD1 H3C13 RNF182 DGAT1 RAG2 TMEM14DP EDNRB OSGIN1 TPSB2 PCGF5 ABCA1 MT1X H1-2 ACHE MXD1 SDC4 SYNPO2L SLC4A1 HPN ESPN TGFB3 H2BC13 IL1RN EVPL MAGEC2
SMIM5 CTSE MACF1 CREB3L1 SNX22 OLFML2B SYDE2 MPP7 GRHL1 H3C14 AGFG2 APLNR HEMGN YBX2 FMO5 ACP3 CST7 EIF1AX CDH12 DDX60 TMEM229B EIF1AY IL1RAPL2 MYRF NHLRC4
GLRX GRAP2 HES2 GPR153 AKR1C3 DES NYAP1 MYO6 B3GNT8 H2AC4 EIF5A RGCC CLIC3 DNAJA4 HBG2 SLC18B1 KRT13 FOXH1 MT2A FAM178B PKP3 ADAMTS4 YPEL4 AZGP1 SHISA7
PCDH1 LAMP3 HYAL1 APOL2 LDHD ST8SIA6 GPT NALF1 SNX20 C3 SELENBP1 MLXIPL CXCR3 SLC26A2 WDR72 CACNA1I H2BC11 PCDHB5 C8G COL26A1 KYNU HBB CHRD PRKD1 CCR7
CAPRIN2 ARHGAP23
